Organism: Mus musculus
Source: Enrichr library MGI Mammalian Phenotype Level 4 2024
Set type: genes associated with a phenotype
Resource: http://www.informatics.jax.org/

Genes (74):
- Adora2b (adenosine A2b receptor)
- Alox5 (arachidonate 5-lipoxygenase)
- Ankrd2 (ankyrin repeat domain 2)
- Anxa5 (annexin A5)
- C3 (complement component 3)
- C8ORF44-SGK3
- Ccl1 (C-C motif chemokine ligand 1)
- Ciita (class II transactivator)
- Clca1 (chloride channel accessory 1)
- Clec7a (C-type lectin domain family 7, member a)
- Cpa3 (carboxypeptidase A3, mast cell)
- Crh (corticotropin releasing hormone)
- Cyld (CYLD lysine 63 deubiquitinase)
- Dgkz (diacylglycerol kinase zeta)
- Elane (elastase, neutrophil expressed)
- Elf4 (E74 like ETS transcription factor 4)
- Ffar2 (free fatty acid receptor 2)
- Fgr (FGR proto-oncogene, Src family tyrosine kinase)
- Foxp3 (forkhead box P3)
- Gba1 (glucosylceramidase beta 1)
- Gcnt1 (glucosaminyl (N-acetyl) transferase 1, core 2)
- Gnas (GNAS complex locus)
- Havcr1 (hepatitis A virus cellular receptor 1)
- Hck (Hck proto-oncogene, Src family tyrosine kinase)
- Ifnar1 (interferon (alpha and beta) receptor 1)
- Ifng (interferon gamma)
- Il10 (interleukin 10)
- Il1r1 (interleukin 1 receptor, type I)
- Il6 (interleukin 6)
- Il6ra (interleukin 6 receptor, alpha)
- Il6st (interleukin 6 signal transducer)
- Itgal (integrin alpha L)
- Itgam (integrin alpha M)
- Kera (keratocan)
- Lum (lumican)
- Lyn (Lyn proto-oncogene, Src family tyrosine kinase)
- Mgat5 (mannoside acetylglucosaminyltransferase 5)
- Mif (macrophage migration inhibitory factor (glycosylation-inhibiting factor))
- Mmp2 (matrix metallopeptidase 2)
- Mmp8 (matrix metallopeptidase 8)
- Msh2 (mutS homolog 2)
- Ncf1 (neutrophil cytosolic factor 1)
- Nfkb1 (nuclear factor of kappa light polypeptide gene enhancer in B cells 1, p105)
- Nipbl (NIPBL cohesin loading factor)
- Nos2 (nitric oxide synthase 2, inducible)
- Npy1r (neuropeptide Y receptor Y1)
- P2rx7 (purinergic receptor P2X, ligand-gated ion channel, 7)
- Parp1 (poly (ADP-ribose) polymerase family, member 1)
- Phf11 (PHD finger protein 11)
- Pik3cg (phosphatidylinositol-4,5-bisphosphate 3-kinase catalytic subunit gamma)
- Plcg2 (phospholipase C, gamma 2)
- Plg (plasminogen)
- Prf1 (perforin 1 (pore forming protein))
- Prg2 (proteoglycan 2, bone marrow)
- Prkag2 (protein kinase, AMP-activated, gamma 2 non-catalytic subunit)
- Ptgdr2 (prostaglandin D2 receptor 2)
- Ptges (prostaglandin E synthase)
- Ptpn2 (protein tyrosine phosphatase, non-receptor type 2)
- Ptpn6 (protein tyrosine phosphatase, non-receptor type 6)
- Rabgef1 (RAB guanine nucleotide exchange factor (GEF) 1)
- Rbl1 (RB transcriptional corepressor like 1)
- Runx3 (runt related transcription factor 3)
- Sash3 (SAM and SH3 domain containing 3)
- Sftpa1 (surfactant associated protein A1)
- Spp1 (secreted phosphoprotein 1)
- Slc37a4 (solute carrier family 37 (glucose-6-phosphate transporter), member 4)
- Socs1 (suppressor of cytokine signaling 1)
- Stat4 (signal transducer and activator of transcription 4)
- Tbk1 (TANK-binding kinase 1)
- Tgfb1 (transforming growth factor, beta 1)
- Tlr4 (toll-like receptor 4)
- Tnf (tumor necrosis factor)
- Tnfaip3 (tumor necrosis factor, alpha-induced protein 3)
- Tnfaip8l2 (tumor necrosis factor, alpha-induced protein 8-like 2)

Gene set: Abnormal Inflammatory Response MP:0001845
